Organism: Xenopus laevis
Source: Alliance of Genome Resources disease annotations
Evidence codes: IEA electronic annotation

Associated genes (2):
- prkaca.L (protein kinase, cAMP-dependent, alpha catalytic subunit L homeolog): implicated via orthology, IEA based on PRKACA (Hsa)
- prkaca.S (protein kinase, cAMP-dependent, alpha catalytic subunit S homeolog): implicated via orthology, IEA based on PRKACA (Hsa)

Disease: adrenal cortical adenoma
An adrenal adenoma that is a benign tumor of the adrenal cortex.
Identifier: DOID:0050891
Synonyms: adrenal cortical adenomas; adrenocortical adenoma; adrenocortical adenomas; Conn's disease; Conn Adenoma; Conn adenomas
Parent terms: is a adrenal adenoma; is a Adrenal Cortex Neoplasms
